Organism: Danio rerio
Source: Alliance of Genome Resources disease annotations
Evidence codes: IEA electronic annotation

Associated genes (10):
- aire (autoimmune regulator): implicated via orthology, IEA based on AIRE (Hsa); IEA based on Aire (Rno)
- mhc2d8.45b1 (major histocompatibility complex class II d8.45b1): implicated via orthology, IEA based on HLA-DQB1 (Hsa), HLA-DRB1 (Hsa)
- mhc2daa (major histocompatibility complex class II DAA gene): implicated via orthology, IEA based on HLA-DQA1 (Hsa)
- mhc2dab (major histocompatibility complex class II DAB gene): implicated via orthology, IEA based on HLA-DQB1 (Hsa), HLA-DRB1 (Hsa)
- mhc2dbb (major histocompatibility complex class II DBB gene): implicated via orthology, IEA based on HLA-DQB1 (Hsa), HLA-DRB1 (Hsa)
- mhc2dcb (major histocompatibility complex class II DCB gene): implicated via orthology, IEA based on HLA-DQB1 (Hsa), HLA-DRB1 (Hsa)
- mhc2dga (major histocompatibility complex class II DGA gene): implicated via orthology, IEA based on HLA-DQA1 (Hsa)
- mhc2dgb (major histocompatibility complex class II DGB gene): implicated via orthology, IEA based on HLA-DQB1 (Hsa), HLA-DRB1 (Hsa)
- si:busm1-194e12.8 (si:busm1-194e12.8): implicated via orthology, IEA based on HLA-DQA1 (Hsa)
- zgc:123107 (zgc:123107): implicated via orthology, IEA based on HLA-DQA1 (Hsa)

Further genes annotated to more specific terms (4):
- smtla (somatolactin alpha)
- smtlb (somatolactin beta)
- gh1 (growth hormone 1)
- ghrh (growth hormone releasing hormone)

Disease: autoimmune polyendocrine syndrome
An autoimmune disease of endocrine system characterized by abnormal functioning of the immune system that causes auto-reactivity against endocrine organs.
Identifier: DOID:14040
Synonyms: AIRE deficiencies; AIRE deficiency; APECED; autoimmune polyendocrinopathies; autoimmune polyendocrinopathy; autoimmune polyendocrinopathy, candidiasis, ectodermal dystrophy
Parent terms: is a autoimmune disease of endocrine system
Child terms with annotated genes: autoimmune polyendocrine syndrome type 1 (5); autoimmune polyendocrine syndrome type 2 (9)
